Organism: Schizosaccharomyces pombe
Source: Gene Ontology annotations
Aspect: biological process
Evidence codes: IDA direct assay

Genes annotated directly (1):
- sut1: involved in, IDA PMID:11136464

GO term: maltose import across plasma membrane
The directed movement of maltose from outside of a cell, across the plasma membrane and into the cytosol.
Identifier: GO:0106081
Parent terms: is a carbohydrate import across plasma membrane; is a maltose transmembrane transport
